Transcription factor: VENTX (VENT homeobox)
Species: Homo sapiens
Database: ChEA3 tissue library, hematopoietic
Content: genes co-expressed with the factor in samples of this tissue

Co-expressed genes (300):
RP11-440D17.1, CYP2C61P, RP11-72M10.7, ACBD7, CTA-221G9.10, OTX2P1, RP11-147B8.2, RP11-172C16.5, RP11-61D1.2, RP11-377H23.1, AC152010.1, LL22NC03-23C6.15, RP5-1128N12.2, OR10Q2P, OR5B2, OR5M3, PGBD5, RP11-72I18.1, CORIN, SSX19P, CHST6, BNIP3P3, PSORS1C1, RPS21P8, CT47A7,
RP11-347H15.1, OR1AC1P, OR4A47, MTHFD2P3, MCF2L, RP1-321E8.5, RP11-72J9.1, RP11-158N24.1, RP4-800O15.3, DRAXIN, RP1-191J18.65, ABCA12, RPS26P45, MEFV, BOD1P1, SMARCE1P1, KIF6, ZNF157, RP11-815D16.1, MTCO3P15, PLPP2, SERPINA4, TCF23, NPFFR1, CYP2B7P,
HAMP, RP11-58E21.1, UBTFL5, GPR35, SLC28A2, CPT1C, VSTM4, C6orf132, RP11-383G10.1, OR7G1, STMND1, KRT18P20, C4BPB, FRMPD3, DENND2A, KCNK3, MAS1, ZNF382, CTC-543D15.1, FER1L4, MOGAT3, GGT6, RBM22P2, ATP8B3, SAMD5,
RP11-547L9.1, RGS21, MOBP, SCRG1, HAP1, SLC44A3-AS1, GLB1L3, ATP6V0D2, CTD-2547L16.3, ZNF843, PTK6, SCN3B, RP11-176H8.1, CTD-2146O16.1, SSTR2, CYP4F8, RIMS2, TRIM73, CA5A, RP11-393N21.1, IRF2BP1, HRG, ZNF90P3, MYH7B, MTND4P7,
IFNA2, KRT16P6, CRYBB2P1, RP11-2I17.1, PDE4C, DACT3, CA6, PLA2G4C, GALR1, TSPAN10, CTC-327F10.1, TMEM130, MDS2, TRIM72, SRGAP3, BNIP3P37, ACP7, TACC2, AC092933.4, MAST1, SNTG1, GIPR, CCDC27, PROSER3, INGX,
ZNF500, YWHAQP5, C2orf92, RP11-820K3.3, ADAM29, SLC29A4, MALL, TLCD2, ZBTB8B, RPL17P50, RP11-586E1.1, MYO15A, DNAL1, A1BG, EML1, CCDC142, RP5-961K14.2, AC110926.4, GSTT4, ADAMTS4, ZNF774, ELAPOR1, IGLV10-67, RP11-294J22.5, MGAT4C,
PROM2, AC010518.3, RNF207, PRR19, HERC2P8, CTRC, ZNF713, AARD, CARS1P2, CTD-2245F17.3, ACOXL, ELMOD3, AC074019.2, HERC2P5, RP1-34L19.1, RP11-286N22.8, ARHGEF4, CTC-281F24.3, PRSS27, RND1, CHRNB4, HCAR1, ECD, FBXO27, IL12RB1,
CA14, FBXL8, KCNJ5, CYP17A1, RP11-354K4.1, EFCAB6, ZNF527, FBXW10, SLC16A10, ITIH5, CACNG8, CFAP74, RFTN2, NR2E1, TRMT10B, IFT22, RP11-229P13.2, ONECUT3, PCDHB1, RP11-617J18.1, LZTS1, KCTD19, RP11-111M22.2, ZNF793, SLC1A6,
MANSC1, SLC37A2, RABEPKP1, MRPL15P1, SH2D3A, USHBP1, TSLIG3C, AC073065.3, KRABD5, PIGR, GHR, SLC24A4, RPLP0P2, MAGI2, FUT2, TAMM41, PSPN, LINC03042, TMEM52B, RERG, RP11-231P20.2, CCR4, TIPE3, AC016712.1, CEP126,
ASB18, ZNF483, SYNPO2L, TRNT1, SLC52A1, SYP, AP4S1, CFAP221, C4orf36, CDKL5, ZNF385C, GSDMA, SLC51A, BCAS1, FBXO48, SYNE4, PRRT3, ZNF568, ASGR1, RP11-1348G14.1, P2RX5-TAX1BP3, GRAMD4P3, AS3MT, PKD2L2, RNF222,
PCDHA10, KIRREL3, CYP3A43, GREB1, ZBTB8A, GTF2IRD1, TMPRSS4, TTC16, ZNF969P, SLC30A2, SEC14L6, PKD1L2, EFCAB5, SULT2A1, ZNF716, CACNB3, MOCS3, CHRNA5, POLR2M, DBP, PAK3, TNNT2, KIR3DX1, INKA2, DTNA,
RP11-26H16.1, RP11-307A17.2, SLC24A2, EYS, RP11-15G8.1, IQANK1, CHDH, RAET1E, INSYN1, FAM227A, CIDEA, TRIM16L, KSR2, DSG3, RINL, ARPIN, CATSPERG, CATSPERB, RP11-69L16.5, AGBL4, ANKS4B, C5AR2, FLJ42102, RPL23AP94, SLC35E3
